Relations of Homo sapiens FER1L6 in curated interaction databases, through Pathway Commons

FER1L6 interacts with CKMT2 (IntAct/BioGRID) [PMID 30021884]; NR3C1 (BioGRID) [PMID 31182584]; USP7 (BioGRID) [PMID 36243803].